Set: EPO Receptor Signaling WP1336
Species: Danio rerio
Database: FishEnrichr library WikiPathways 2018
Set type: genes taking part in a curated pathway

Genes (19):
- cisha (cytokine inducible SH2 containing protein a)
- epoa (erythropoietin a)
- epor (erythropoietin receptor)
- grb2b (growth factor receptor bound protein 2b)
- irs1 (insulin receptor substrate 1)
- jak2b (Janus kinase 2b)
- map2k1 (mitogen-activated protein kinase kinase 1)
- map2k2b (mitogen-activated protein kinase kinase 2b)
- mapk1 (mitogen-activated protein kinase 1)
- mapk3 (mitogen-activated protein kinase 3)
- pdk1 (pyruvate dehydrogenase kinase, isozyme 1)
- pik3cg (phosphatidylinositol-4,5-bisphosphate 3-kinase, catalytic subunit gamma)
- ptprub (protein tyrosine phosphatase receptor type Ub)
- raf1a (Raf-1 proto-oncogene, serine/threonine kinase a)
- rasa1a (RAS p21 protein activator (GTPase activating protein) 1a)
- socs1a (suppressor of cytokine signaling 1a)
- src (SRC proto-oncogene, non-receptor tyrosine kinase)
- stat1a (signal transducer and activator of transcription 1a)
- stat3 (signal transducer and activator of transcription 3 (acute-phase response factor))
